iron ion binding (GO:0005506)
Rattus norvegicus, miEAA, GO Annotations indirect mature

microRNAs (1):
rno-miR-210-3p
